Organism: Mus musculus
Source: Alliance of Genome Resources curated wild-type expression (part 1 of 4)
Aspect: anatomical structure
Further genes annotated only to more specific terms: 1019

Genes expressed here (1874):
- Nr2f1: (TS20, RNA in situ) PMID:7708064
- Pfkl: (TS22, RNA in situ) PMID:17626619; (TS22, RNA in situ) PMID:14681479
- Tle4: (TS20, immunohistochemistry) PMID:9572356
- Prkag2 (protein kinase, AMP-activated, gamma 2 non-catalytic subunit): (TS22, RNA in situ) PMID:14681479
- Ugt2b34 (UDP glucuronosyltransferase 2 family, polypeptide B34): (TS22, RNA in situ) PMID:14681479
- Ptchd1 (patched domain containing 1): (TS26, RT-PCR) PMID:28416808; (TS23, RT-PCR) PMID:28416808; 1 more
- Prune2: (TS22, RNA in situ) PMID:14681479
- Psat1: (TS22, RNA in situ) PMID:14681479
- Igf1: (TS22, RNA in situ) PMID:14681479
- Pla2g4e: (TS22, RNA in situ) PMID:14681479
- Slc19a1: (TS22, RNA in situ) PMID:14681479
- Wnt7a: (TS22, RNA in situ) PMID:17953485; (TS22, RNA in situ) PMID:14681479; 1 more
- Ca1: (TS22, RNA in situ) PMID:14681479
- Tenm2: (TS20, RNA in situ) PMID:12915301; (TS22, RNA in situ) PMID:14681479; 1 more
- H2bc4: (TS22, RNA in situ) PMID:14681479
- Ephb4: (TS24, RNA in situ) PMID:7478528
- Farsa: (TS22, RNA in situ) PMID:14681479
- Slc8a1: (TS22, RNA in situ) PMID:14681479; (TS23, RNA in situ) PMID:21267068
- Adat1: (TS22, RNA in situ) PMID:14681479
- Lipg: (TS22, RNA in situ) PMID:14681479
- Mapk6: (TS22, RNA in situ) PMID:14681479
- Gbx2: (TS21, RNA in situ) PMID:8601031; (TS22, RNA in situ) PMID:14681479
- Dmrt3: (TS20, RNA in situ) PMID:41630050; (TS22, RNA in situ) PMID:14681479
- Hapln4: (TS28, immunohistochemistry) PMID:14550776
- Itln1 (intelectin 1 (galactofuranose binding)): (TS28, immunohistochemistry) PMID:15222482
- Rpe: (TS22, RNA in situ) PMID:14681479
- Lamc1: (TS22, RNA in situ) PMID:14681479
- Atp6v0e2: (TS22, RNA in situ) PMID:14681479
- Acot2: (TS22, RNA in situ) PMID:14681479
- Ddx5: (TS22, RNA in situ) PMID:14681479
- Bmp4: (TS22, RNA in situ) PMID:14681479
- Urod: (TS22, RNA in situ) PMID:14681479
- Aldh1a3: (TS22, RNA in situ) PMID:14681479
- Ext2 (exostosin glycosyltransferase 2): (TS22, RNA in situ) PMID:14681479
- Sgsm1: (TS28, RT-PCR) PMID:18784308
- B3galt1 (UDP-Gal:betaGlcNAc beta 1,3-galactosyltransferase, polypeptide 1): (TS22, RNA in situ) PMID:14681479
- Eomes: (TS22, RNA in situ) PMID:10407135
- Evl: (TS28, western) PMID:10069337
- Msmo1: (TS22, RNA in situ) PMID:14681479
- Gata1: (TS22, RNA in situ) PMID:14681479
- Neurod1: (TS22, RNA in situ) PMID:14681479; (TS22, RNA in situ) PMID:17953485
- Dach1: (TS20, RNA in situ) PMID:10502109
- Sfn: (TS22, RNA in situ) PMID:14681479
- Prkaca: (TS22, RNA in situ) PMID:14681479
- Hoxb7: (TS20, RNA in situ) PMID:2566383
- Atp5pb: (TS22, RNA in situ) PMID:14681479
- Camk2g: (TS22, RNA in situ) PMID:14681479
- Nrn1l: (TS28, RT-PCR) PMID:18265009
- Entpd1: (TS22, RNA in situ) PMID:14681479
- Fth1: (TS22, RNA in situ) PMID:14681479
- Lalba: (TS22, RNA in situ) PMID:14681479
- Gmpr2: (TS22, RNA in situ) PMID:14681479
- Ache: (TS22, RNA in situ) PMID:14681479
- Qdpr: (TS22, RNA in situ) PMID:14681479
- Acadsb: (TS22, RNA in situ) PMID:14681479
- Wnt7b: (TS22, RNA in situ) PMID:14681479; (TS22, RNA in situ) PMID:17953485; 1 more
- Siah1b: (TS22, RNA in situ) PMID:14681479
- Uqcrc1: (TS22, RNA in situ) PMID:14681479
- Arg1: (TS25, RNA in situ) PMID:12049781
- Phyh: (TS22, RNA in situ) PMID:14681479
- Adamts1: (TS22, RNA in situ) PMID:14681479
- Naa25: (TS22, immunohistochemistry) PMID:22101279; (TS26, immunohistochemistry) PMID:22101279
- Pqbp1: (TS23, immunohistochemistry) PMID:16190883; (TS26, immunohistochemistry) PMID:16190883
- Ube3b: (TS22, RNA in situ) PMID:14681479
- Rasgrf1: (TS22, RNA in situ) PMID:17953485; (TS22, RNA in situ) PMID:14681479
- Sema5a: (TS22, RNA in situ) PMID:14681479; (TS28, RT-PCR)
- Psmc3: (TS22, RNA in situ) PMID:14681479
- Epor: (TS20, immunohistochemistry) PMID:11807041
- Ccm2: (TS22, RNA in situ) PMID:16455310; (TS28, RNA in situ) PMID:16455310
- Smarca4: (TS22, RNA in situ) PMID:14681479
- Maoa: (TS22, RNA in situ) PMID:14681479; (TS23, RNA in situ) PMID:21267068
- Crabp1: (TS22, RNA in situ) PMID:14681479; (TS22, RNA in situ) PMID:1333403
- Ifnar1: (TS22, RNA in situ) PMID:14681479
- Barhl1 (BarH like homeobox 1): (TS22, RNA in situ) PMID:15044550; (TS22, RNA in situ) PMID:25519244; 1 more
- Cyp51: (TS22, RNA in situ) PMID:14681479
- Pdhb: (TS22, RNA in situ) PMID:14681479
- Gstt1: (TS22, RNA in situ) PMID:14681479
- Atp1a1: (TS22, RNA in situ) PMID:14681479
- Grk5: (TS28, RT-PCR)
- Cdk14: (TS22, RNA in situ) PMID:14681479
- Idh2: (TS22, RNA in situ) PMID:17626619; (TS22, RNA in situ) PMID:14681479
- Nkx2-4: (TS22, RNA in situ) PMID:14681479
- Gba1 (glucosylceramidase beta 1): (TS20, RNA in situ) PMID:11749048; (TS22, RNA in situ) PMID:14681479
- Gli3: (TS21, RNA in situ) PMID:1289066
- Dusp22: (TS22, RNA in situ) PMID:14681479
- mt-Atp6: (TS22, RNA in situ) PMID:14681479
- Fdft1: (TS22, RNA in situ) PMID:14681479
- Coxfa4: (TS22, RNA in situ) PMID:14681479
- Ckm: (TS22, RNA in situ) PMID:14681479
- Slc22a8: (TS22, RNA in situ) PMID:14681479
- Lmbr1: (TS28, RT-PCR)
- Apobec3 (apolipoprotein B mRNA editing enzyme, catalytic polypeptide 3): (TS22, RNA in situ) PMID:14681479
- Actr10: (TS22, RNA in situ) PMID:14681479
- Odc1: (TS22, RNA in situ) PMID:14681479
- Calb1: (TS22, RNA in situ) PMID:14681479; (TS22, RNA in situ) PMID:17953485
- Pfkm: (TS22, RNA in situ) PMID:17626619; (TS22, RNA in situ) PMID:14681479
- Glul (glutamate-ammonia ligase): (TS22, RNA in situ) PMID:14681479
- Lix1: (TS22, RNA in situ) PMID:14681479
- Atf6b: (TS22, RNA in situ) PMID:14681479
- Epha4: (TS22, RNA in situ) PMID:14681479
- Nbn: (TS22, RNA in situ) PMID:10915761
- Zfand5: (TS22, RNA in situ) PMID:14681479
- Abcc5: (TS22, RNA in situ) PMID:14681479
- Med14 (mediator complex subunit 14): (TS22, RNA in situ) PMID:14681479
- Zhx3: (TS22, RNA in situ) PMID:14681479
- Cox6a1: (TS22, RNA in situ) PMID:14681479
- Smad1: (TS22, RNA in situ) PMID:14681479
- Vwc2: (TS28, RNA in situ) PMID:17400546
- Ptprz1: (TS28, knock-in reporter) PMID:9655611
- Slc18a3: (TS23, RNA in situ) PMID:21267068
- Jmjd6: (TS28, northern) PMID:14645847
- Dlx2: (TS22, RNA in situ) PMID:14681479
- Vsx2: (TS28, northern) PMID:7914735; (TS21, RNA in situ) PMID:7914735; 1 more
- Septin5: (TS22, RNA in situ) PMID:14681479
- Ube2g2: (TS22, RNA in situ) PMID:14681479
- Xpo1: (TS22, RNA in situ) PMID:14681479
- Syt7: (TS22, RNA in situ) PMID:14681479
- Gne: (TS22, RNA in situ) PMID:14681479
- S100a10: (TS22, RNA in situ) PMID:14681479
- Acad9 (acyl-Coenzyme A dehydrogenase family, member 9): (TS22, RNA in situ) PMID:14681479
- Gck: (TS22, RNA in situ) PMID:17626619; (TS22, RNA in situ) PMID:14681479
- Extl3: (TS22, RNA in situ) PMID:14681479
- Lhx3: (TS21, RNA in situ) PMID:7811383; (TS22, RNA in situ) PMID:14681479
- Lars1: (TS22, RNA in situ) PMID:14681479
- Mks1: (TS23, RNA in situ) PMID:16415886
- Cnot7: (TS28, western) PMID:21741365
- Tmeff1 (transmembrane protein with EGF-like and two follistatin-like domains 1): (TS22, RNA in situ) PMID:14681479; (TS23, RNA in situ) PMID:11025219
- Ppm1f: (TS28, RT-PCR)
- Wnt11: (TS22, RNA in situ) PMID:14681479
- Tcf25: (TS26, RNA in situ) PMID:12107429
- Gabpa: (TS22, RNA in situ) PMID:14681479
- Ak2: (TS22, RNA in situ) PMID:14681479
- Ca11: (TS22, RNA in situ) PMID:14681479
- Epcip: (TS22, RNA in situ) PMID:14681479
- Kcnq2: (TS28, RT-PCR)
- Qtrt1: (TS22, RNA in situ) PMID:14681479
- Tmpo: (TS22, RNA in situ) PMID:14681479
- Bpnt2: (TS26, knock-in reporter) PMID:18695242
- Slc6a11: (TS28, RT-PCR); (TS23, RNA in situ) PMID:21267068
- Cyp17a1 (cytochrome P450, family 17, subfamily a, polypeptide 1): (TS24, immunohistochemistry) PMID:7588260; (TS26, immunohistochemistry) PMID:7588260
- Aass: (TS22, RNA in situ) PMID:14681479
- Wnt2b: (TS22, RNA in situ) PMID:17953485; (TS22, RNA in situ) PMID:14681479
- Slc20a1: (TS23, RNA in situ) PMID:21267068; (TS22, RNA in situ) PMID:14681479
- Pold3: (TS22, RNA in situ) PMID:14681479
- Nsdhl: (TS22, RNA in situ) PMID:14681479
- Atp5f1b: (TS22, RNA in situ) PMID:14681479
- Efna1 (ephrin A1): (TS22, RNA in situ) PMID:14681479
- Neurog2: (TS20, RNA in situ) PMID:20058311; (TS22, RNA in situ) PMID:17953485; 1 more
- Slc14a1: (TS23, RNA in situ) PMID:21267068; (TS22, RNA in situ) PMID:14681479
- Sptlc2 (serine palmitoyltransferase, long chain base subunit 2): (TS22, RNA in situ) PMID:14681479
- Ganab: (TS22, RNA in situ) PMID:14681479
- Plpp3: (TS22, RNA in situ) PMID:14681479
- Pou3f3: (TS22, RNA in situ) PMID:14681479
- Pax8: (TS21, RNA in situ) PMID:1283313; (TS23, RNA in situ) PMID:1283313
- Cdkn1a: (TS22, RNA in situ) PMID:14681479; (TS20, immunohistochemistry) PMID:33575260
- Pgbd5: (TS22, RNA in situ) PMID:24180413
- Plcl2: (TS22, RNA in situ) PMID:14681479
- Adcyap1: (TS28, knock-in reporter) PMID:25071457
- Pou3f4 (POU domain, class 3, transcription factor 4): (TS22, RNA in situ) PMID:17953485; (TS22, RNA in situ) PMID:14681479
- Kcna1: (TS22, RNA in situ) PMID:9671659
- Hk1 (hexokinase 1): (TS22, RNA in situ) PMID:14681479; (TS22, RNA in situ) PMID:17626619
- Pcdh18: (TS27, RNA in situ) PMID:11716507
- Atp6v0c: (TS22, RNA in situ) PMID:14681479
- Mapk8ip3: (TS28, western) PMID:10629060
- Ptma: (TS20, RNA in situ) PMID:8866647; (TS22, RNA in situ) PMID:8866647
- Gabrb2: (TS22, RNA in situ) PMID:17953485; (TS22, RNA in situ) PMID:14681479
- Neurog1: (TS22, RNA in situ) PMID:14681479; (TS22, RNA in situ) PMID:17953485
- Fjx1 (four jointed box 1): (TS28, RNA in situ) PMID:10072791; (TS20, RNA in situ) PMID:16145673
- Mccc1: (TS22, RNA in situ) PMID:14681479
- Pcdhg: (TS22, RNA in situ) PMID:14681479
- Snw1: (TS22, RNA in situ) PMID:14681479
- Hoxb3: (TS20, RNA in situ) PMID:9367423; (TS23, RNA in situ) PMID:21267068
- Inka2 (inka box actin regulator 2): (TS24, RNA in situ) PMID:26292052
- Sucla2 (succinate-Coenzyme A ligase, ADP-forming, beta subunit): (TS22, RNA in situ) PMID:17626619; (TS22, RNA in situ) PMID:14681479
- Amer3: (TS22, RNA in situ) PMID:20503382; (TS21, RNA in situ) PMID:20503382; 1 more
- Mllt3: (TS21, knock-in reporter) PMID:19000783
- Cntn2 (contactin 2): (TS21, immunohistochemistry) PMID:8089271; (TS22, immunohistochemistry) PMID:8089271; 5 more
- St3gal5: (TS21, RNA in situ) PMID:11059835
- L1cam: (TS22, RNA in situ) PMID:14681479
- Avp: (TS22, RNA in situ) PMID:14681479; (TS22, RNA in situ) PMID:17953485
- Sh3glb2: (TS23, RNA in situ) PMID:21267068
- Adarb2: (TS22, RNA in situ) PMID:14681479
- Rnaset2b (ribonuclease T2B): (TS22, RNA in situ) PMID:14681479
- Vcan: (TS23, immunohistochemistry) PMID:26385570; (TS21, immunohistochemistry) PMID:26385570
- Tcf12: (TS20, RNA in situ) PMID:15018808; (TS22, RNA in situ) PMID:10548422; 1 more
- Gapdh: (TS22, RNA in situ) PMID:17626619; (TS22, RNA in situ) PMID:14681479
- Htra1: (TS26, RT-PCR) PMID:15557215; (TS23, RT-PCR) PMID:15557215
- Gldc: (TS22, RNA in situ) PMID:14681479
- Mfng: (TS22, RNA in situ) PMID:14681479
- Syp: (TS28, western) PMID:34799629
- Ndufs1: (TS22, RNA in situ) PMID:14681479
- Pttg1ip: (TS22, RNA in situ) PMID:14681479
- Sema7a: (TS22, RNA in situ) PMID:14681479
- Plk2: (TS22, RNA in situ) PMID:14681479
- Sox9: (TS22, RNA in situ) PMID:14681479
- Gabra4: (TS28, RT-PCR)
- Dpysl2: (TS22, RNA in situ) PMID:14681479
- Ckmt1: (TS22, RNA in situ) PMID:14681479
- St8sia1: (TS22, RNA in situ) PMID:14681479
- Jarid2: (TS22, RNA in situ) PMID:14681479
- Col18a1: (TS22, RNA in situ) PMID:14681479
- Podxl (podocalyxin-like): (TS22, RNA in situ) PMID:14681479
- Slc8a3: (TS23, RNA in situ) PMID:21267068
- Hmx3: (TS23, RNA in situ) PMID:8541222; (TS22, RNA in situ) PMID:8541222
- Pdk3: (TS22, RNA in situ) PMID:14681479
- Klk6: (TS28, RNA in situ) PMID:10753908; (TS28, western) PMID:11950511; 1 more
- Apbb1: (TS22, RNA in situ) PMID:14681479
- Tubb4a: (TS22, RNA in situ) PMID:14681479
- Rev3l: (TS22, RNA in situ) PMID:14681479
- Kmt5c: (TS22, RNA in situ) PMID:14681479
- Hsd3b1: (TS22, RNA in situ) PMID:14681479
- Oip5os1: (TS28, RT-PCR) PMID:29887379
- Hoxb8: (TS20, RNA in situ) PMID:2566383
- Chrna4: (TS22, RNA in situ) PMID:17953485; (TS22, RNA in situ) PMID:14681479
- Agpat2: (TS22, RNA in situ) PMID:14681479
- St6gal1: (TS22, RNA in situ) PMID:14681479
- Fam184a: (TS23, RNA in situ) PMID:21267068
- Rtn2: (TS22, RNA in situ) PMID:14681479; (TS28, RNA in situ) PMID:14664809
- Stmn3: (TS22, RNA in situ) PMID:14681479
- Spcs2: (TS22, RNA in situ) PMID:14681479
- Pafah1b3: (TS22, RNA in situ) PMID:14681479
- Cxcr3: (TS28, RT-PCR)
- Nudt21: (TS22, RNA in situ) PMID:14681479
- Jun: (TS22, RNA in situ) PMID:14681479
- Fuca1: (TS22, RNA in situ) PMID:14681479
- Aff3: (TS22, RNA in situ) PMID:14681479
- Top2a: (TS22, RNA in situ) PMID:14681479
- Pde6d: (TS22, RNA in situ) PMID:14681479
- Rnf7: (TS27, knock-in reporter) PMID:30269386; (TS22, knock-in reporter) PMID:30269386
- Nr2f6: (TS22, RNA in situ) PMID:14681479
- Lypd1 (Ly6/Plaur domain containing 1): (TS23, RNA in situ) PMID:21267068
- Slco5a1: (TS23, RNA in situ) PMID:21267068
- Tmem131l: (TS22, RNA in situ) PMID:14681479; (TS22, RNA in situ) PMID:17953485
- Clca3a1: (TS28, RT-PCR) PMID:19210762
- Nell2: (TS25, RNA in situ) PMID:22157752
- Elmo3: (TS28, RNA in situ) PMID:31521773; (TS25, RNA in situ) PMID:31521773
- Dmwd: (TS24, RNA in situ) PMID:7633444
- Pfkfb2: (TS22, RNA in situ) PMID:14681479
- Ghsr: (TS23, RNA in situ) PMID:21267068
- Aurkaip1: (TS22, RNA in situ) PMID:14681479
- B3gnt2: (TS22, RNA in situ) PMID:14681479
- Zfp24: (TS20, RNA in situ) PMID:18096443; (TS21, RNA in situ) PMID:18096443
- Itsn1: (TS22, RNA in situ) PMID:14681479
- Als2: (TS22, knock-in reporter) PMID:15686953; (TS28, western) PMID:15686953
- Wnt5b: (TS22, RNA in situ) PMID:14681479
- Fstl1: (TS22, RNA in situ) PMID:19595790; (TS24, RNA in situ) PMID:19595790
- Psd: (TS28, RNA in situ) PMID:16707115
- Ptbp2: (TS22, RNA in situ) PMID:14681479
- St6galnac5: (TS22, RNA in situ) PMID:14681479
- Myt1l: (TS20, RNA in situ) PMID:24214099; (TS21, RNA in situ) PMID:24214099; 1 more
- Pigp: (TS22, RNA in situ) PMID:14681479
- Kif15: (TS22, RNA in situ) PMID:14681479
- E4f1: (TS22, RNA in situ) PMID:14681479
- Slc32a1 (solute carrier family 32 (GABA vesicular transporter), member 1): (TS22, RNA in situ) PMID:14681479; (TS23, RNA in situ) PMID:21267068
- Dag1: (TS24, immunohistochemistry) PMID:15351499
- Inpp5j: (TS22, RNA in situ) PMID:14681479
- Carns1: (TS22, RNA in situ) PMID:14681479
- Ctnnd2: (TS26, RNA in situ) PMID:10753311
- Por: (TS22, RNA in situ) PMID:14681479
- S1pr1: (TS20, RNA in situ) PMID:18924241
- Ndufa13: (TS22, RNA in situ) PMID:14681479
- Aco2: (TS22, RNA in situ) PMID:14681479; (TS22, RNA in situ) PMID:17626619
- Cox6c: (TS22, RNA in situ) PMID:14681479
- Pkia: (TS22, RNA in situ) PMID:14681479
- B3galt5: (TS28, RT-PCR)
- Acsl3: (TS22, RNA in situ) PMID:14681479
- Mageh1 (MAGE family member H1): (TS22, RNA in situ) PMID:14681479
- Slc29a4: (TS28, immunohistochemistry) PMID:17408864; (TS28, RNA in situ) PMID:17408864; 1 more
- Cnot3: (TS28, western) PMID:21741365
- Abcc4 (ATP-binding cassette, sub-family C member 4): (TS22, RNA in situ) PMID:14681479
- Plcg2: (TS22, RNA in situ) PMID:14681479
- Adcy8 (adenylate cyclase 8): (TS22, RNA in situ) PMID:14681479; (TS22, RNA in situ) PMID:17953485; 2 more
- Epha5: (TS22, RNA in situ) PMID:14681479
- Chdh: (TS22, RNA in situ) PMID:14681479
- Tgfbr2: (TS22, RNA in situ) PMID:8541216
- Idh3a: (TS22, RNA in situ) PMID:14681479; (TS22, RNA in situ) PMID:17626619
- Dbx1: (TS20, RNA in situ) PMID:1355604; (TS28, knock-in reporter)
- Pde1b (phosphodiesterase 1B, Ca2+-calmodulin dependent): (TS22, RNA in situ) PMID:14681479; (TS22, RNA in situ) PMID:17953485; 1 more
- Atp6v1f: (TS22, RNA in situ) PMID:14681479
- Dpysl4: (TS22, RNA in situ) PMID:14681479
- Hs6st2: (TS22, RNA in situ) PMID:14681479
- Mif: (TS22, RNA in situ) PMID:14681479
- Ttc3: (TS22, RNA in situ) PMID:14681479
- Tst: (TS22, RNA in situ) PMID:14681479
- Hoxa3: (TS20, RNA in situ) PMID:2444477
- Pnck: (TS22, RNA in situ) PMID:14681479; (TS22, RNA in situ) PMID:17953485
- Polr1d: (TS22, RNA in situ) PMID:14681479
- Thra: (TS22, RNA in situ) PMID:14681479
- Srm (spermidine synthase): (TS22, RNA in situ) PMID:14681479
- Map3k14: (TS22, RNA in situ) PMID:14681479
- Clca3a2: (TS28, RT-PCR) PMID:19210762
- Abracl: (TS22, RNA in situ) PMID:14681479
- Notch3: (TS22, RNA in situ) PMID:14681479
- Dusp9: (TS22, RNA in situ) PMID:14681479
- Inmt: (TS22, RNA in situ) PMID:14681479
- Mxd1: (TS22, RNA in situ) PMID:14681479
- Kif4 (kinesin family member 4): (TS22, RNA in situ) PMID:14681479
- Mapkapk2: (TS28, RT-PCR)
- Acot3: (TS22, RNA in situ) PMID:14681479
- Pde4dip: (TS22, RNA in situ) PMID:14681479
- Galk1: (TS22, RNA in situ) PMID:14681479
- Atp1a2: (TS22, RNA in situ) PMID:14681479
- Haghl: (TS22, RNA in situ) PMID:14681479
- Pax7: (TS22, RNA in situ) PMID:14681479; (TS22, RNA in situ) PMID:17953485
- Grp: (TS22, RNA in situ) PMID:14681479
- Bdp1: (TS22, RNA in situ) PMID:14681479
- Ifngr2: (TS22, RNA in situ) PMID:14681479
- Sod2: (TS22, RNA in situ) PMID:14681479
- Etv6: (TS22, RNA in situ) PMID:14681479
- Trmt1l: (TS26, knock-in reporter) PMID:17198746; (TS24, knock-in reporter) PMID:17198746; 1 more
- Isl2: (TS26, immunohistochemistry) PMID:21945624
- Adhfe1: (TS22, RNA in situ) PMID:14681479
- Rph3a: (TS22, RNA in situ) PMID:16364898
- Bche: (TS22, RNA in situ) PMID:14681479
- Lpcat3: (TS22, RNA in situ) PMID:14681479
- Cul5: (TS22, knock-in reporter) PMID:30269386; (TS26, knock-in reporter) PMID:30269386
- Inppl1: (TS22, RNA in situ) PMID:14681479
- Pde5a: (TS22, RNA in situ) PMID:14681479
- Pygb: (TS22, RNA in situ) PMID:14681479
- Npas3: (TS20, RNA in situ) PMID:10534623
- Peg3: (TS28, northern) PMID:9060410; (TS27, RNA in situ) PMID:8563758
- Per2: (TS22, RNA in situ) PMID:14681479
- Cd38: (TS22, RNA in situ) PMID:14681479
- Sorl1: (TS22, RNA in situ) PMID:9510025; (TS20, RNA in situ) PMID:9510025
- Hip1r (huntingtin interacting protein 1 related): (TS21, RNA in situ) PMID:24712472; (TS25, RNA in situ) PMID:24712472; 2 more
- Atp1b1: (TS23, RNA in situ) PMID:21267068; (TS22, RNA in situ) PMID:14681479
- Kcnh6: (TS28, RNase protection) PMID:14643686; (TS21, RNA in situ) PMID:14643686
- Acot1 (acyl-CoA thioesterase 1): (TS22, RNA in situ) PMID:14681479
- Hnrnpdl: (TS22, RNA in situ) PMID:14681479
- Tomm70a: (TS22, RNA in situ) PMID:14681479
- Ndufa10 (NADH:ubiquinone oxidoreductase subunit A10): (TS22, RNA in situ) PMID:14681479
- Anpep: (TS22, RNA in situ) PMID:14681479
- Mapk3: (TS22, RNA in situ) PMID:14681479
- Gls: (TS22, RNA in situ) PMID:14681479
- Svop: (TS22, RNA in situ) PMID:14681479
- Hmx2: (TS25, RNA in situ) PMID:8541222; (TS22, RNA in situ) PMID:8541222
- Prickle1: (TS25, RNA in situ) PMID:16487141; (TS28, RT-PCR) PMID:17868671
- Pak4 (p21 (RAC1) activated kinase 4): (TS22, RNA in situ) PMID:14681479
- Crhr2: (TS28, RT-PCR) PMID:15514029
- Ctsa: (TS22, RNA in situ) PMID:14681479
- Tex19.1: (TS23, RNA in situ) PMID:21267068
- Trhr: (TS22, RNA in situ) PMID:14681479
- Fgf1: (TS22, RNA in situ) PMID:14681479; (TS22, RNA in situ) PMID:16123981
- Gpd2: (TS22, RNA in situ) PMID:14681479
- Cs: (TS22, RNA in situ) PMID:14681479; (TS22, RNA in situ) PMID:17626619
- Mafb: (TS22, RNA in situ) PMID:14681479
- Nav2: (TS23, RNA in situ) PMID:15158073
- Gtf2ird1: (TS21, immunohistochemistry) PMID:12971990; (TS20, immunohistochemistry) PMID:12971990; 1 more
- Onecut1: (TS25, RNA in situ) PMID:9441665
- Itpr2 (inositol 1,4,5-triphosphate receptor 2): (TS23, RNA in situ) PMID:21267068
- Ip6k2: (TS22, RNA in situ) PMID:14681479
- Ech1: (TS22, RNA in situ) PMID:14681479
- Degs1: (TS22, RNA in situ) PMID:14681479
- Zbtb16: (TS22, RNA in situ) PMID:14681479
- Pde8b: (TS22, RNA in situ) PMID:14681479
- Plac1: (TS22, RNA in situ) PMID:24014101; (TS24, RNA in situ) PMID:24014101; 1 more
- Plxna1: (TS20, RNA in situ) PMID:15996756; (TS22, RNA in situ) PMID:15996756
- Usp16: (TS22, RNA in situ) PMID:14681479
- Amer2: (TS21, RNA in situ) PMID:20503382; (TS20, RNA in situ) PMID:20503382; 1 more
- Tgm2: (TS28, RT-PCR) PMID:15857675; (TS23, RT-PCR) PMID:15857675
- Csnk2a2: (TS22, RNA in situ) PMID:14681479
- Esrrb (estrogen related receptor, beta): (TS22, RNA in situ) PMID:14681479
- Eno1: (TS22, RNA in situ) PMID:14681479; (TS22, RNA in situ) PMID:17626619
- Lhx9: (TS22, RNA in situ) PMID:14681479; (TS22, RNA in situ) PMID:17953485
- Aff2: (TS22, RNA in situ) PMID:14681479
- Gcsh: (TS22, RNA in situ) PMID:14681479
- Copg1: (TS22, RNA in situ) PMID:14681479
- Hes3: (TS22, RNA in situ) PMID:9152013; (TS22, RNA in situ) PMID:14681479
- Hs3st1: (TS22, RNA in situ) PMID:14681479
- Gstm5: (TS22, RNA in situ) PMID:14681479
- Optn: (TS22, RNA in situ) PMID:17953485; (TS22, RNA in situ) PMID:14681479
- Agap1: (TS23, RNA in situ) PMID:21267068
- Lynx1: (TS22, RNA in situ) PMID:14681479
- Plxnb2: (TS22, RNA in situ) PMID:14681479
- Map1lc3b: (TS21, RNA in situ) PMID:18069693
- Notch1: (TS21, RNA in situ) PMID:15882997
- Arnt: (TS21, RNA in situ) PMID:12502753; (TS23, RNA in situ) PMID:12502753; 1 more
- Map2k2: (TS22, RNA in situ) PMID:14681479
- Ntng2: (TS20, RNA in situ) PMID:11804778; (TS27, RNA in situ) PMID:11804778
- En1: (TS27, northern) PMID:2892757; (TS25, northern) PMID:2892757
- Cep164: (TS20, knock-in reporter) PMID:31990917; (TS28, knock-in reporter) PMID:31990917; 1 more
- Ocln: (TS22, RNA in situ) PMID:14681479
- Kat5: (TS28, northern) PMID:19362146
- Dnajb9: (TS22, RNA in situ) PMID:14681479
- Mecom: (TS22, RNA in situ) PMID:14681479
- Gpx1: (TS22, RNA in situ) PMID:14681479
- Nf2: (TS22, RNA in situ) PMID:14681479
- Lrrtm1: (TS28, RNA in situ) PMID:12676565
- Lmf1: (TS26, RT-PCR) PMID:25302068; (TS23, RT-PCR) PMID:25302068
- Camk2n1 (calcium/calmodulin-dependent protein kinase II inhibitor 1): (TS28, RT-PCR) PMID:20693275
- Asns: (TS22, RNA in situ) PMID:14681479
- Mupc: (TS22, RNA in situ) PMID:14681479
- Npepps: (TS22, RNA in situ) PMID:14681479
- B3galnt1: (TS22, RNA in situ) PMID:14681479
- Dusp7: (TS22, RNA in situ) PMID:14681479
- Rbm4: (TS22, RNA in situ) PMID:14681479
- Sod1: (TS24, RNA in situ) PMID:17786570; (TS22, RNA in situ) PMID:14681479; 1 more
- Hoxd11: (TS22, RNA in situ) PMID:14681479
- Chsy1 (chondroitin sulfate synthase 1): (TS22, RNA in situ) PMID:14681479
- Arid5a: (TS22, RNA in situ) PMID:14681479
- Galnt9: (TS22, RNA in situ) PMID:14681479
- Cpt2 (carnitine palmitoyltransferase 2): (TS22, RNA in situ) PMID:14681479
- P3h4: (TS22, RNA in situ) PMID:14681479
- Vip: (TS22, RNA in situ) PMID:14681479
- Aldh1a2: (TS22, RNA in situ) PMID:14681479
- Hprt1: (TS22, RNA in situ) PMID:14681479
- App: (TS22, RNA in situ) PMID:14681479; (TS21, immunohistochemistry) PMID:8207383
- Sprr1a: (TS22, RNA in situ) PMID:14681479
- Idi1: (TS22, RNA in situ) PMID:14681479
- Mthfs (5, 10-methenyltetrahydrofolate synthetase): (TS22, RNA in situ) PMID:14681479
- Csnk2a1: (TS22, RNA in situ) PMID:14681479
- Adamts5: (TS28, RT-PCR); (TS22, RNA in situ) PMID:14681479
- Rtl1: (TS27, RT-PCR) PMID:33484574; (TS22, RT-PCR) PMID:33484574; 5 more
- Pik3c2b: (TS22, RNA in situ) PMID:14681479
- Slc2a12: (TS22, RNA in situ) PMID:14681479; (TS23, RNA in situ) PMID:21267068
- Gss: (TS22, RNA in situ) PMID:14681479
- Pcsk1n: (TS22, RNA in situ) PMID:14681479
- Mir370: (TS23, RNA in situ) PMID:23399934
- Hs3st3b1: (TS22, RNA in situ) PMID:14681479
- Fzd1: (TS22, RNA in situ) PMID:14681479; (TS28, RT-PCR)
- Dlx1: (TS22, RNA in situ) PMID:14681479
- Pik3r3: (TS22, RNA in situ) PMID:14681479
- Slc12a5: (TS23, RNA in situ) PMID:14648690; (TS26, RNA in situ) PMID:14648690; 2 more
- Eno3: (TS22, RNA in situ) PMID:14681479; (TS22, RNA in situ) PMID:17626619
- Nt5m: (TS22, RNA in situ) PMID:14681479
- Dixdc1: (TS21, RNA in situ) PMID:15857680
- Aldoc: (TS22, RNA in situ) PMID:17626619; (TS22, RNA in situ) PMID:14681479
- Fgf5: (TS22, RNA in situ) PMID:14681479
- Myg1: (TS28, RT-PCR) PMID:19014353
- Wnt6 (WNT family member 6): (TS22, RNA in situ) PMID:14681479
- Grin1: (TS22, RNA in situ) PMID:17953485; (TS22, RNA in situ) PMID:14681479
- Zfp423: (TS22, RNA in situ) PMID:17953485; (TS22, RNA in situ) PMID:14681479
- Nme6: (TS22, RNA in situ) PMID:14681479
- Ndufs4: (TS22, RNA in situ) PMID:14681479
- Adh5: (TS22, RNA in situ) PMID:14681479
- Hepacam: (TS22, RNA in situ) PMID:17953485; (TS22, RNA in situ) PMID:14681479
- Hspb7: (TS22, RNA in situ) PMID:14681479
- Acsl1: (TS22, RNA in situ) PMID:14681479
- Kcnh7: (TS21, RNA in situ) PMID:14643686; (TS28, RNase protection) PMID:14643686
- Gstm1: (TS22, RNA in situ) PMID:14681479
- Slc4a8: (TS22, RNA in situ) PMID:14681479; (TS23, RNA in situ) PMID:21267068
- Calm1: (TS22, RNA in situ) PMID:14681479; (TS22, RNA in situ) PMID:25519244; 1 more
- Dusp1: (TS22, RNA in situ) PMID:14681479
- Dmbx1 (diencephalon/mesencephalon homeobox 1): (TS22, RNA in situ) PMID:17953485; (TS22, RNA in situ) PMID:14681479; 1 more
- Pklr: (TS22, RNA in situ) PMID:17626619; (TS22, RNA in situ) PMID:14681479
- Atp6v1c1: (TS22, RNA in situ) PMID:14681479
- Hoxb6: (TS21, RNA in situ) PMID:2899893; (TS20, RNA in situ) PMID:2566383
- Galnt16: (TS22, RNA in situ) PMID:14681479
- Atp2b3: (TS22, RNA in situ) PMID:14681479
- Gart: (TS22, RNA in situ) PMID:14681479
- Pip5k1a: (TS22, RNA in situ) PMID:14681479
- Pf4: (TS23, RNA in situ) PMID:21267068
- Melk: (TS22, RNA in situ) PMID:14681479
- Atp8a1: (TS22, RNA in situ) PMID:14681479; (TS28, RT-PCR)
- Fmn2: (TS28, RNA in situ) PMID:10781961
- Gpr155: (TS28, RNA in situ) PMID:20537985

Structure: medulla oblongata
Identifier: EMAPA:17550
Parent terms: part of hindbrain
Child terms with annotated genes: medulla oblongata floor plate (95); medulla oblongata lateral wall (1293); medulla oblongata roof (93); area postrema (11); cuneate nucleus (19); dorsal motor nucleus of vagus nerve (27); gigantocellular reticular nucleus (23); hypoglossal nucleus (26); lateral reticular nucleus (14); medial vestibular nucleus (14); nucleus ambiguus (10); raphe magnus nucleus (6); raphe pallidus nucleus (4); solitary tract nucleus (23); spinal vestibular nucleus (8); pyramidal decussation (2); magnocellular reticular nucleus (1)
